microRNA set: Sp1
Species: Rattus norvegicus
Database: miEAA, miRTarBase mature

microRNAs (4):
- rno-miR-34a-5p
- rno-miR-7a-5p
- rno-miR-7b
- rno-miR-93-5p
